Organism: Bos taurus
Source: Gene Ontology annotations
Aspect: molecular function
Evidence codes: IBA biological aspect of ancestor; IEA electronic annotation

Genes annotated directly (2):
- AZIN2 (antizyme inhibitor 2): enables, IBA; IEA
- AZIN1 (antizyme inhibitor 1): enables, IEA

GO term: ornithine decarboxylase activator activity
Binds to and increases ornithine decarboxylase activity.
Identifier: GO:0042978
Parent terms: is a enzyme activator activity; is a ornithine decarboxylase regulator activity
